Organism: Mus musculus
Source: Enrichr library MGI Mammalian Phenotype Level 4 2024
Set type: genes associated with a phenotype
Resource: http://www.informatics.jax.org/

Genes (60):
- Acot13 (acyl-CoA thioesterase 13)
- Angptl6 (angiopoietin-like 6)
- Apln (apelin)
- Brs3 (bombesin-like receptor 3)
- Bscl2 (BSCL2 lipid droplet biogenesis associated, seipin)
- Ccar2 (cell cycle activator and apoptosis regulator 2)
- Ccdc80 (coiled-coil domain containing 80)
- Cdk5rap1 (CDK5 regulatory subunit associated protein 1)
- Ceacam1 (CEA cell adhesion molecule 1)
- Cep19 (centrosomal protein 19)
- Ces1g (carboxylesterase 1G)
- Cisd2 (CDGSH iron sulfur domain 2)
- Cox7a2l (cytochrome c oxidase subunit 7A2 like)
- Cspg4 (chondroitin sulfate proteoglycan 4)
- Ctf1 (cardiotrophin 1)
- Cyp4x1 (cytochrome P450, family 4, subfamily x, polypeptide 1)
- Egln2 (egl-9 family hypoxia-inducible factor 2)
- Epo (erythropoietin)
- Ffar3 (free fatty acid receptor 3)
- Ffar4 (free fatty acid receptor 4)
- Fgf21 (fibroblast growth factor 21)
- Gcgr (glucagon receptor)
- Gnas (GNAS complex locus)
- Gpd2 (glycerol phosphate dehydrogenase 2, mitochondrial)
- Gyg1 (glycogenin 1)
- Hrh3 (histamine receptor H3)
- Il18 (interleukin 18)
- Immt (inner membrane protein, mitochondrial)
- Impact (impact, RWD domain protein)
- Kdm3a (lysine (K)-specific demethylase 3A)
- Lep (leptin)
- Lepr (leptin receptor)
- Letm1 (leucine zipper-EF-hand containing transmembrane protein 1)
- Mc4r (melanocortin 4 receptor)
- Mir485 (microRNA 485)
- Mpc2 (mitochondrial pyruvate carrier 2)
- Mrps34 (mitochondrial ribosomal protein S34)
- Ncoa3 (nuclear receptor coactivator 3)
- Ncor2 (nuclear receptor co-repressor 2)
- Ndufa1 (NADH:ubiquinone oxidoreductase subunit A1)
- Neu2 (neuraminidase 2)
- Nmu (neuromedin U)
- Npy1r (neuropeptide Y receptor Y1)
- Oma1 (OMA1 zinc metallopeptidase)
- Opn3 (opsin 3)
- Ostn (osteocrin)
- Pitrm1 (pitrilysin metallepetidase 1)
- Pnpla2 (patatin-like phospholipase domain containing 2)
- Pomc (pro-opiomelanocortin-alpha)
- Pon3 (paraoxonase 3)
- Ppargc1a (peroxisome proliferative activated receptor, gamma, coactivator 1 alpha)
- Ppargc1b (peroxisome proliferative activated receptor, gamma, coactivator 1 beta)
- Prdx5 (peroxiredoxin 5)
- SERPINA3
- Sirt3 (sirtuin 3)
- Sln (sarcolipin)
- Sqstm1 (sequestosome 1)
- Tbc1d4 (TBC1 domain family, member 4)
- Ucp1 (uncoupling protein 1 (mitochondrial, proton carrier))
- Zeb1 (zinc finger E-box binding homeobox 1)

Gene list: Decreased Oxygen Consumption MP:0005290
